Relations of Homo sapiens OLFML2A in curated interaction databases, through Pathway Commons

OLFML2A interacts with ADIPOQ (BioGRID) [PMID 33961781]; APP (BioGRID) [PMID 21244100, 21832049]; DDX39A (BioGRID) [PMID 32393512]; FBXO7 (BioGRID) [PMID 27503909]; IL5RA (BioGRID) [PMID 33961781]; TGOLN2 (BioGRID) [PMID 35696571]; VIRMA (BioGRID) [PMID 29507755].